# Proliferating cells, NA

Organism: Mus musculus
Source: singleCellBase
Tissue: NA

Markers, PMID 32355025 (1):
- Mki67 (antigen identified by monoclonal antibody Ki 67)

Papers: Regenerative potential of prostate luminal cells revealed by single-cell analysis
